RAD23B (Homo sapiens): relations recorded in curated interaction databases

RAD23B interacts with ABAT (BioGRID) [PMID 26344197]; ACOT7 (BioGRID) [PMID 35008187]; ACTN2 (IntAct) [PMID 23260144]; ADRM1 (IntAct/BioGRID/HPRD) [PMID 16990800, 18497817, 20059542, 27114451]; ADSL (BioGRID) [PMID 22863883]; AHSA1 (BioGRID) [PMID 26344197]; APEX1 (BioGRID) [PMID 28986522]; ASH2L (BioGRID) [PMID 23508102]; ATXN3 (BIND/IntAct/BioGRID/HPRD) [PMID 10915768, 16712842, 16713569, 19843543, 30455355]; BAG1 (BioGRID) [PMID 34428256]; BAP1 (BioGRID) [PMID 35446349]; BCL6 (BioGRID) [PMID 35008187]; BIRC3 (BioGRID) [PMID 30948266]; BRCA1 (IntAct/BioGRID) [PMID 16712842]; BRD4 (BioGRID) [PMID 32416067, 35987950]; BTBD9 (IntAct/BioGRID) [PMID 28514442, 33961781]; CALM1 (BioGRID) [PMID 15840729]; CALM2 (BioGRID) [PMID 15840729]; CALM3 (BioGRID) [PMID 15840729]; CBS (BioGRID) [PMID 22863883]; CBX1 (BioGRID) [PMID 35271311]; CD274 (BioGRID) [PMID 32941674]; CDC7 (BioGRID) [PMID 35271311]; CDK7 (BioGRID) [PMID 35271311]; CDKN3 (BioGRID) [PMID 27432908].
RAD23B interacts with CETN2 (IntAct/BioGRID) [PMID 21962512, 26638075, 27880911, 35271311]; CETN3 (BioGRID) [PMID 30251372]; CFTR (IntAct) [PMID 29924966, 36012204]; CGAS (BioGRID) [PMID 30471916]; COMMD4 (BioGRID) [PMID 26344197]; CORO1B (BioGRID) [PMID 26344197]; CORO1C (BioGRID) [PMID 26344197, 34062216]; CSNK1D (IntAct/BioGRID) [PMID 32707033]; CSNK2A2 (BioGRID) [PMID 35271311]; DBI (IntAct/BioGRID) [PMID 21900206]; DCLRE1B (HPRD) [PMID 16990800]; DDI2 (IntAct/BioGRID) [PMID 27114451, 28514442, 33961781]; DDRGK1 (BioGRID) [PMID 32807901]; DEAF1 (IntAct/BioGRID) [PMID 21900206]; DHRS9 (HPRD) [PMID 16990800]; DNAAF5 (BioGRID) [PMID 26344197]; DOT1L (BioGRID) [PMID 35850772]; DRAP1 (BioGRID) [PMID 22863883]; ECPAS (BioGRID) [PMID 26344197, 27114451]; EEF1A1 (IntAct/BioGRID) [PMID 16712842]; EGLN3 (BioGRID) [PMID 26972000]; EIF4A3 (BioGRID) [PMID 22863883]; ELAVL1 (BioGRID) [PMID 19322201]; ELOC (HPRD) [PMID 16990800]; ERCC3 (IntAct) [PMID 10734143].
RAD23B interacts with ESR1 (IntAct/BioGRID) [PMID 31527615]; ESR2 (BioGRID) [PMID 29509190]; ETS1 (IntAct) [PMID 20195357]; EWSR1 (BioGRID) [PMID 24999758]; FNDC3A (BioGRID) [PMID 32963011]; G6PD (BioGRID) [PMID 26344197]; GRK6 (IntAct/BioGRID) [PMID 32707033]; GTF2H1 (BioGRID) [PMID 11259578]; GTF2I (BioGRID) [PMID 22863883]; H2AC4 (BioGRID) [PMID 27248496]; H2AC8 (BioGRID) [PMID 27248496]; H2AX (BioGRID) [PMID 28242625]; H2AZ1 (IntAct) [PMID 24463511]; H2BC10 (IntAct/BioGRID) [PMID 25281560]; H2BC3 (BioGRID) [PMID 27248496]; H2BC4 (IntAct/BioGRID) [PMID 25281560]; H2BC6 (IntAct/BioGRID) [PMID 25281560]; H2BC7 (IntAct/BioGRID) [PMID 25281560]; H2BC8 (IntAct/BioGRID) [PMID 25281560]; H3-3A (BioGRID) [PMID 36089195]; H3-3B (BioGRID) [PMID 36089195]; H3C1 (IntAct/BioGRID) [PMID 25281560, 36089195]; H3C10 (IntAct/BioGRID) [PMID 25281560, 36089195]; H3C11 (IntAct/BioGRID) [PMID 25281560, 36089195]; H3C12 (IntAct/BioGRID) [PMID 25281560, 36089195].
RAD23B interacts with H3C2 (IntAct/BioGRID) [PMID 25281560, 36089195]; H3C3 (IntAct/BioGRID) [PMID 25281560, 36089195]; H3C4 (IntAct/BioGRID) [PMID 25281560, 36089195]; H3C6 (IntAct/BioGRID) [PMID 25281560, 36089195]; H3C7 (IntAct/BioGRID) [PMID 25281560, 36089195]; H3C8 (IntAct/BioGRID) [PMID 25281560, 36089195]; H4C1 (BioGRID) [PMID 27248496, 30804502]; H4C11 (BioGRID) [PMID 27248496, 30804502]; H4C12 (BioGRID) [PMID 27248496, 30804502]; H4C13 (BioGRID) [PMID 27248496, 30804502]; H4C14 (BioGRID) [PMID 27248496, 30804502]; H4C15 (BioGRID) [PMID 27248496, 30804502]; H4C16 (BioGRID) [PMID 27248496, 30804502]; H4C2 (BioGRID) [PMID 27248496, 30804502]; H4C3 (BioGRID) [PMID 27248496, 30804502]; H4C4 (BioGRID) [PMID 27248496, 30804502]; H4C5 (BioGRID) [PMID 27248496, 30804502]; H4C6 (BioGRID) [PMID 27248496, 30804502]; H4C8 (BioGRID) [PMID 27248496, 30804502]; H4C9 (BioGRID) [PMID 27248496, 30804502]; HDAC6 (BioGRID) [PMID 23703321, 29876933]; HIF1A (BioGRID) [PMID 22537386]; HIP1 (IntAct/BioGRID) [PMID 32296183]; HLTF (BioGRID) [PMID 24981860]; HMGB1 (BioGRID) [PMID 19446504].
RAD23B interacts with HMGCS1 (BioGRID) [PMID 26344197]; HNF4A (BIND) [PMID 14988562]; HNRNPH1 (BioGRID) [PMID 26760575]; HSCB (IntAct/BioGRID) [PMID 28380382]; HSP90AB1 (BioGRID) [PMID 27114451]; HSPA1A (BioGRID) [PMID 27114451]; HSPA1B (BioGRID) [PMID 27114451]; HSPA7 (BioGRID) [PMID 27114451]; HSPA8 (BioGRID) [PMID 32687490]; IGBP1 (BioGRID) [PMID 22939629]; ISG15 (BioGRID) [PMID 34599178]; KCTD10 (IntAct/BioGRID) [PMID 28514442, 33961781]; KCTD3 (IntAct/BioGRID) [PMID 28514442, 33961781]; LCP1 (BioGRID) [PMID 22939629]; MAD2L2 (BioGRID) [PMID 28440919]; MAPK4 (IntAct/BioGRID) [PMID 32707033]; MAPK6 (IntAct/BioGRID) [PMID 26972000]; MAPT (IntAct) [PMID 35063084]; MEA1 (BioGRID) [PMID 33961781]; MED20 (IntAct/BioGRID) [PMID 25281560]; MEN1 (BioGRID) [PMID 23508102]; MKRN1 (IntAct/BioGRID) [PMID 32296183]; MLH1 (IntAct/BioGRID) [PMID 20706999]; MPG (HPRD) [PMID 10854423]; MSH6 (HPRD) [PMID 16990800].
RAD23B interacts with MYC (BioGRID) [PMID 36424410]; MYLK4 (IntAct/BioGRID) [PMID 32707033]; MYO6 (BioGRID) [PMID 26344197]; NANOG (BioGRID) [PMID 26687479]; NANS (BioGRID) [PMID 22939629]; NAP1L1 (HPRD) [PMID 16990800]; NGLY1 (IntAct/BioGRID/HPRD) [PMID 11562482, 22119785, 22575648, 25416956, 26344197, 28514442 and 3 more]; NMD3 (BioGRID) [PMID 26344197]; NPLOC4 (BioGRID) [PMID 22863883]; NTRK1 (BioGRID) [PMID 25921289]; NUBP2 (BioGRID) [PMID 22863883, 22939629]; NUCB1 (BioGRID) [PMID 22863883]; OGG1 (HPRD) [PMID 16957781]; OGT (BioGRID) [PMID 32994395]; OPTN (BioGRID) [PMID 31723608]; OTUD1 (IntAct/BioGRID) [PMID 19615732, 35941131]; PAQR3 (BioGRID) [PMID 28473198]; PAX3 (BioGRID/HPRD) [PMID 17662948]; PCTP (BioGRID) [PMID 33961781]; PDE12 (BioGRID) [PMID 22863883]; PDIA3 (BioGRID) [PMID 26344197]; PDLIM5 (BioGRID) [PMID 22863883]; PELO (HPRD) [PMID 16990800]; PHGDH (BioGRID) [PMID 26344197]; PHPT1 (BioGRID) [PMID 28675297].
RAD23B interacts with PKM (BioGRID) [PMID 22863883]; PLIN3 (BioGRID) [PMID 22863883]; PLK1 (IntAct) [PMID 21887822]; PNMA5 (IntAct/BioGRID) [PMID 25416956, 32296183]; POU5F1 (BioGRID) [PMID 21962512, 26687479]; POU6F2 (IntAct/BioGRID) [PMID 32296183]; PPIA (BioGRID) [PMID 22939629]; PPIL3 (BioGRID) [PMID 22939629]; PRDX5 (BioGRID) [PMID 22939629]; PRKN (BioGRID) [PMID 23503661, 35987950]; PRNP (IntAct/BioGRID) [PMID 29791485]; PSMA1 (BioGRID) [PMID 27114451]; PSMA2 (BioGRID/HPRD) [PMID 16990800, 19193609, 27114451]; PSMA3 (BioGRID/HPRD) [PMID 16990800, 22079093, 27114451]; PSMA4 (BioGRID) [PMID 27114451]; PSMA5 (BioGRID/HPRD) [PMID 16990800, 27114451]; PSMA6 (BioGRID/HPRD) [PMID 16990800, 27114451]; PSMA7 (BioGRID/HPRD) [PMID 16990800, 27114451]; PSMB1 (BioGRID/HPRD) [PMID 16990800, 27114451]; PSMB2 (BioGRID) [PMID 22939629, 27114451, 32723828]; PSMB3 (BioGRID) [PMID 27114451]; PSMB4 (BioGRID) [PMID 27114451]; PSMB5 (BioGRID) [PMID 27114451]; PSMB6 (BioGRID) [PMID 27114451]; PSMB7 (BioGRID/HPRD) [PMID 16990800, 22939629, 26344197, 27114451].
RAD23B interacts with PSMC1 (BioGRID/HPRD) [PMID 16990800, 26344197, 27114451]; PSMC2 (IntAct/DIP/BioGRID/HPRD) [PMID 9490418, 16712842, 16990800, 22939629, 26344197, 27114451 and 2 more]; PSMC3 (BioGRID/HPRD) [PMID 16990800, 27114451]; PSMC4 (BioGRID/HPRD) [PMID 16990800, 26344197, 27114451, 35271311]; PSMC5 (IntAct/BioGRID/HPRD) [PMID 10488153, 16990800, 26344197, 27114451]; PSMC6 (IntAct/BioGRID/HPRD) [PMID 16990800, 20890303, 22939629, 26344197, 27114451]; PSMD1 (IntAct/BioGRID) [PMID 16712842, 22939629, 26344197, 27114451]; PSMD10 (BioGRID) [PMID 27114451]; PSMD11 (BioGRID/HPRD) [PMID 16990800, 27114451]; PSMD12 (IntAct/BioGRID/HPRD) [PMID 16990800, 20890303, 27114451]; PSMD13 (BioGRID/HPRD) [PMID 16990800, 22939629, 27114451]; PSMD14 (BioGRID) [PMID 17323924, 27114451, 35530310]; PSMD2 (BioGRID/HPRD) [PMID 16990800, 22939629, 26344197, 27114451, 28539385]; PSMD3 (BioGRID) [PMID 27114451, 35271311]; PSMD4 (IntAct/BioGRID/HPRD) [PMID 10488153, 12832454, 14585839, 16990800, 17662948, 20059542 and 3 more]; PSMD6 (IntAct/BioGRID/HPRD) [PMID 16424905, 16990800, 27114451, 32025036]; PSMD7 (BioGRID) [PMID 27114451, 34512150]; PSMD8 (BioGRID) [PMID 27114451]; PTK2B (BioGRID) [PMID 36736316]; PTPRA (BioGRID) [PMID 28675297]; PTPRR (BioGRID) [PMID 28675297]; PUF60 (IntAct/BioGRID) [PMID 25416956, 32296183]; RAD23A (BioGRID/HPRD) [PMID 8692695, 16105547, 16990800, 17662948]; RAF1 (BioGRID) [PMID 36244648]; RBM8A (BioGRID) [PMID 22939629].
RAD23B interacts with RCL1 (HPRD) [PMID 16990800]; RECQL4 (BioGRID) [PMID 29229926]; RFC2 (BioGRID) [PMID 24981860]; RHOA (IntAct) [PMID 34591642]; RMC1 (IntAct/BioGRID) [PMID 33144569]; RNF185 (BioGRID) [PMID 17558393]; RPA1 (BioGRID) [PMID 15914671]; RPA3 (IntAct/BioGRID) [PMID 24981860]; RPS21 (BioGRID) [PMID 22939629]; RPS27A (HPRD) [PMID 16712842]; RSC1A1 (IntAct/BioGRID) [PMID 32296183]; SEC24B (BioGRID) [PMID 26344197]; SEM1 (IntAct/BioGRID) [PMID 24811749, 28396413, 35271311]; SERF2 (HPRD) [PMID 16990800]; SH3GL3 (IntAct/BioGRID) [PMID 31980649]; SLFN11 (BioGRID) [PMID 33863777]; SNRPF (BioGRID) [PMID 22939629]; SOX2 (BioGRID) [PMID 21962512]; SPART (BioGRID) [PMID 26344197]; SPR (BioGRID) [PMID 22939629]; SPTA1 (BioGRID) [PMID 16889989]; SSH1 (BioGRID) [PMID 28675297]; STAT6 (BioGRID) [PMID 22939629]; STUB1 (BioGRID) [PMID 22939629]; SUMO3 (BioGRID) [PMID 26344197].
RAD23B interacts with TACC3 (BioGRID) [PMID 22939629]; TAX1BP1 (IntAct/BioGRID) [PMID 32296183]; TDG (BioGRID/HPRD) [PMID 12505994, 34111398]; TPT1 (BioGRID) [PMID 28846114]; TRIM14 (BioGRID) [PMID 29053956]; TRIM25 (BioGRID) [PMID 29117863]; TRIM59 (BioGRID) [PMID 30585270]; TRIM67 (BioGRID) [PMID 36215168]; TXNL1 (BioGRID) [PMID 27114451]; UBA1 (BioGRID) [PMID 16712842]; UBA2 (BioGRID/HPRD) [PMID 17662948, 22863883]; UBA3 (IntAct) [PMID 16712842]; UBA52 (HPRD) [PMID 16712842]; UBA6 (BioGRID) [PMID 22863883]; UBB (IntAct/BioGRID/HPRD) [PMID 16712842, 17662948, 32296183]; UBC (IntAct/BioGRID/HPRD) [PMID 12832454, 16196087, 16712842, 18497817, 20059542, 23314748 and 6 more]; UBE2M (BioGRID) [PMID 28581483]; UBE2N (BioGRID) [PMID 26344197]; UBE2V2 (BioGRID) [PMID 22939629]; UBE3A (IntAct/BioGRID) [PMID 10373495, 22645313, 29426014]; UBE4B (IntAct/BioGRID) [PMID 28514442, 33961781]; UBL7 (IntAct/BioGRID) [PMID 28514442, 33961781]; UBQLN1 (BioGRID) [PMID 22939629, 26344197]; UBQLN2 (IntAct/BioGRID) [PMID 26344197, 32296183, 33277362]; UBQLN4 (BioGRID) [PMID 26344197].
RAD23B interacts with UBXN7 (BioGRID) [PMID 22939629]; UCHL5 (IntAct/BioGRID) [PMID 19615732, 27114451, 34761751]; UFM1 (BioGRID) [PMID 22939629]; USP14 (BioGRID) [PMID 27114451]; USP25 (IntAct/BioGRID) [PMID 28514442, 28619731, 32296183, 33961781, 35914814]; USP5 (IntAct/BioGRID) [PMID 16712842]; VCP (BioGRID) [PMID 27114451]; VIM (IntAct/BioGRID) [PMID 16712842]; WDR76 (BioGRID) [PMID 27248496, 31353912]; WWP2 (BioGRID) [PMID 35331737]; XPC (IntAct/BioGRID/HPRD) [PMID 9164480, 9372923, 9372924, 9734359, 10488153, 10873465 and 13 more]; XPNPEP1 (BioGRID) [PMID 22863883]; XRCC1 (BioGRID) [PMID 34111398]; YAF2 (BioGRID) [PMID 27684187]; ZFAND5 (IntAct/BioGRID/HPRD) [PMID 16424905, 30254168]; ZRANB1 (BioGRID) [PMID 35944360]; ZYX (BioGRID) [PMID 26344197].
RAD23B is in a complex with CETN2 (IntAct) [PMID 14681455, 16627479, 21962512, 33184426, 34731255]; XPC (IntAct) [PMID 14681455, 16627479, 21962512, 33184426, 34731255].